ZNF823 (zinc finger protein 823)
Homo sapiens, ChEA3 tissue library, upper GI

Content: genes co-expressed with the factor in samples of this tissue

Co-expressed genes (300):
RP11-228G3.1, AC003006.7, RP11-187C18.3, RP11-555K12.1, RP11-153M3.1, ESPNP, CTD-2207O23.10, SRMP2, RP13-580B18.1, RNF169, CTD-2561J22.2, SHCBP1, CTD-2179L22.1, XX-CR54.1, GLCE, CORO7, ZNF732, HMGCS1, H2BC13, TTC9, FTH1P5, RP1-95L4.4, RP11-90P5.1, RPL23AP75, GPRIN2,
PDE6C, PTMAP3, H2AZP4, ITPR2, RPL23AP38, ZNF215, HSPE1P4, AC009237.11, POM121L9P, LINGO3, BCLAF1P2, RP11-481K16.2, IL12RB2, LYPLAL1, RPSAP49, SNRPEP5, TUBB3P1, SNRPCP11, CTD-2108O9.4, PPIAP23, KB-1907C4.2, RP1-308E4.1, SNRPCP10, CTC-554D6.1, BRPF1,
HMGB2, RPL5P35, RPS17P5, RP1-140J1.4, CTD-2248H3.1, FBXW10B, GAGE12E, ZNF735, RP5-937E21.8, RP1-232L22__B.1, SETP6, RPL12P13, AF186192.5, FTH1P12, SDR16C5, DIO2, PSMD14, RPS12P24, ME1, PARP1P1, SCEL, RP11-267J23.4, CRYBG1, THPO, EHF,
TMEM237, GBP6, ATP13A4, DSG1, RP1-34B20.21, KIAA1549L, RP11-257K9.8, CCDC86, RP11-651P23.2, TET3, KIFC1, H1-1, MTND2P26, CYP4F35P, GRP, RP11-831H9.11, ELMO2, NKPD1, MBD2, HSP90AA6P, LILRA1, ANKRD20A9P, ANKRD20A11P, NAMPTP1, HBEGF,
ARK2N, GALNT14, MFSD1, TMEM154, PLA2G4F, IL36RN, SETP11, ADH7, GOLGA2P7, SLAMF6, B3GNT2, OR7E106P, RP11-157K17.5, RUMY4, ACOX1, MXD1, SOS2, HSPD1P10, NPM1P51, TIMM23, MRPL35P2, RP11-309L24.6, LRRC37A4P, SQOR, PRSS48,
GGTA1P, PDZK1IP1, KIF2C, CASP1, KDM8, ORAI3, RP11-122G18.9, EFCC1, CASP3, TNFSF4, SUB1P1, RPS10-NUDT3, PLEKHM1, NCF1C, L3MBTL2, RP11-129H15.4, CDCA5, HRAS, IL33R, S100A14, NLRC4, RP11-298I3.5, TMSB10P1, OPA1, CLCA4,
IVL, CEACAM4, SPTLC2, CYTIP, RTEL1, MED12, RPS27AP2, TAB3, RP5-836E8.1, TCEA1P4, CLEC10A, ABLIM1, H1-12P, MTND2P29, SERPINB13, RGPD8, RP11-2G17.1, YOD1, FAR2P4, CENPN, ZNF812P, RPL12P20, ANXA8L1, RPSAP41, PGD,
NOMO3, GRIA4, DRD2, TGFA, GPR65, ZHX1, OTUD4P1, RBMS1P1, AC005262.4, FHIP1A, H3C4, H2AC12, ENDOU, A2ML1, SAMD9, LAP3, RASGRP2, GMIP, CENPE, NOSTRIN, IL1RN, PDCD6IP, DSC3, BIVM-ERCC5, CIMAP2,
HSPE1-MOB4, H2AC11, ARAP2, RHOT1P2, BHLHE40, CEACAM1, SNX18P7, MPZL2, STAG3, SPTLC1, CCL3L3, LYSMD1, IL13RA1, STBD1, IL1R2, DSC2, ACSM1, FAM157A, RP11-488L18.4, RASL10A, EEF1DP7, H2BC14, UBE2C, FAM135A, H3C12,
RHOV, INTS13, GABRP, PAX9, ARHGEF34P, ZNF600, SERPINB1, TIAM1, TOR1B, PRDM1, DAPL1, HASPIN, LYPD3, TPRG1, PRSS22, SENP8, PLS1, CDKN3, TRIB1, LY86, RPL35AP15, BMS1P10, RPL5P26, KAT5, LMTK2,
TEX101, CSK, ZNF35, SIGLEC12, SULT1A2, VAV3, RP11-118H4.1, KRT3, DSG3, HIF1A, NDRG2, UBB, IL20RB, CCNYL1, RELCH, CD48, RPL27AP8, SNX18P4, ST13P20, TAF1, BORCS7-ASMT, MAP3K1, C6orf132, KRT78, IKBKE,
SNX18P3, RHEBP1, ESRP1, ZSWIM4, ATG4C, WAPL, CCL3L1, CLCA2, RP11-755J8.1, RP11-297B17.2, RP11-395C3.1, IL18, TNPO1P3, DUSP5, PPP1R3D, GJB5, CYP2C18, TMPPE, SERPINB8, KPNA4, ANXA11, IL36R, ELK4, OOEP, DOCK9
